# body region morphology variant

Organism: Caenorhabditis elegans
Source: WormBase phenotype annotations
Further genes annotated only to more specific terms: 1712

Animals exhibit variations in the form, structure or composition of a discrete region of their anatomy compared to control animals.

Genes whose perturbation gives this phenotype (1):
- hmp-2 (Armadillo/beta-catenin-like repeat protein;Beta-catenin-like protein hmp-2): (allele) WB:WBVar00241247

Identifier: WBPhenotype:0000532
Parent terms: is a organism morphology variant; is a body region phenotype
Child terms with annotated genes: head morphology variant (49); body morphology variant (1443); tail morphology variant (360); body region pigmentation phenotype (1); body axis morphology variant (21); pseudocoelom morphology variant (9)
